GO0003918 dna topoisomerase atp hydrolyzing activity
Mus musculus, miEAA, miRWalk GO mature

microRNAs (1):
- mmu-miR-425-5p
